# gonad

Organism: Caenorhabditis elegans
Source: WormEnrichr library Anatomy GeneRIF
Set type: genes linked to the term through PubMed papers that mention both

Genes (29):
- alg-2 (Protein argonaute-1)
- bec-1 (Beclin homolog)
- aak-2 (5'-AMP-activated protein kinase catalytic subunit alpha-2)
- dpff-1 (Zinc finger protein dpff-1)
- par-4 (Serine/threonine-protein kinase par-4)
- daf-16 (Forkhead box protein O)
- irg-7 (Protein irg-7)
- mlc-4 (Myosin regulatory light chain)
- exc-6 (Excretory canal abnormal protein 6)
- ubr-5 (E3 ubiquitin-protein ligase UBR5)
- unc-119 (Protein unc-119)
- pash-1 (DRBM domain-containing protein)
- alg-1 (Protein argonaute-1)
- din-1 (Daf-12-interacting protein 1)
- apx-1 (Anterior pharynx in excess protein 1;Delta-like protein;EGF-like domain-containing protein)
- cnnm-1 (Metal transporter cnnm-1)
- vpr-1 (Major sperm protein)
- pgl-3 (Guanyl-specific ribonuclease pgl-3)
- lin-12 (lin-12/Notch intracellular domain)
- hlh-30 (Helix-loop-helix protein 30)
- daf-12 (Nuclear hormone receptor HR3;Nuclear hormone receptor family member daf-12)
- cnnm-3 (Metal transporter cnnm-3)
- fhod-1 (FH1/FH2 domain-containing protein 3;FH1/FH2 domain-containing protein 3-like;Formin HOmology Domain)
- pgl-1 (Guanyl-specific ribonuclease pgl-1)
- glp-1 (glp-1/Notch intracellular domain)
- hlh-2 (Helix-loop-helix protein hlh-2)
- let-502 (Rho-associated protein kinase let-502)
- cacn-1 (Splicing factor Cactin)
- glh-1 (ATP-dependent RNA helicase glh-1)
